Organism: Arabidopsis thaliana
Source: Gene Ontology annotations
Aspect: cellular component
Evidence codes: HDA high-throughput direct assay; IDA direct assay; TAS traceable author statement

Genes annotated directly (12):
- AT2G45870 (Bestrophin-like protein): located in, IDA PMID:26947269
- AT3G56010 (uncharacterized protein): is active in, IDA PMID:38382089
- AT3G61320 (Bestrophin-like protein): located in, IDA PMID:26947269
- DEG2 (DEGP protease 2): located in, IDA PMID:11179216
- HCF136 (photosystem II stability/assembly factor, chloroplast (HCF136)): located in, IDA PMID:9736608
- KCO6 (Ca2+ activated outward rectifying K+ channel 6): located in, IDA PMID:24009357
- PAM68 (PAM68-like protein (DUF3464)): located in, IDA PMID:39544483
- Pnsl5 (cyclophilin 20-2): located in, IDA PMID:19549520
- PRXQ (Thioredoxin superfamily protein): located in, HDA PMID:15322131
- psaC (photosystem I subunit VII): located in, TAS PMID:10792827
- psbC (photosystem II 44 kDa protein): located in, IDA PMID:11113141
- PSBY (photosystem II BY): located in, IDA PMID:9933598

GO term: chloroplast stromal thylakoid
Unstacked thylakoids that connect the grana stacks through the stroma.
Identifier: GO:0009533
Parent terms: is a chloroplast thylakoid; part of chloroplast stroma
